Set: Fetal Development-L2-Pancreas-Vascular Endothelial Cells
Species: Homo sapiens
Database: Enrichr library Azimuth 2023
Set type: marker genes of a cell type
Resource: https://azimuth.hubmapconsortium.org/

Genes (9):
APLNR, CAVIN1, CD93, CLPS, COL15A1, FLT1, IGFBP4, MADCAM1, PLVAP
